Organism: Xenopus laevis
Source: Xenbase phenotype annotations

Genes whose perturbation gives this phenotype (2):
- apln.S (apelin S homeolog): morpholino injection PMID:17412318
- apln.L (apelin L homeolog): morpholino injection PMID:17412318

Phenotype: abnormal trunk vasculature morphology
Any unspecified morphological anomaly of the trunk vasculature, such as, for example, abnormal shape or colour.
Identifier: XPO:0101770
Synonyms: abnormal morphology of trunk vasculature
